Organism: Homo sapiens
Source: CellMarker 2.0
Tissue: Colon
Condition: Colon Cancer

Marker genes (1):
- IL1B (interleukin 1 beta): experiment (PMID 35221332)

Cell type: M1 macrophage, Colon, Colon Cancer
Cell Ontology: CL:0000863
Papers: Single-cell transcriptomic profiling unravels the adenoma-initiation role of protein tyrosine kinases during colorectal tumorigenesis. Signal transduction and targeted therapy 2022 (PMID 35221332)
